# positive regulation of synaptic plasticity

Organism: Drosophila melanogaster
Source: Gene Ontology annotations
Aspect: biological process
Evidence codes: IMP mutant phenotype

A process that increases synaptic plasticity, the ability of synapses to change as circumstances require. They may alter function, such as increasing or decreasing their sensitivity, or they may increase or decrease in actual numbers.

Genes annotated directly (1):
- CG11155 (uncharacterized protein): involved in, IMP PMID:38569548

Identifier: GO:0031915
Synonyms: up regulation of synaptic plasticity; up-regulation of synaptic plasticity; upregulation of synaptic plasticity
Parent terms: is a regulation of synaptic plasticity
